Organism: Arabidopsis thaliana
Source: Gene Ontology annotations
Aspect: molecular function
Evidence codes: IDA direct assay

Genes annotated directly (4):
- AT1G68110 (ENTH/ANTH/VHS superfamily protein): enables, IDA PMID:29570675
- AT1G62590 (pentatricopeptide (PPR) repeat-containing protein): enables, IDA PMID:23681569
- KUP7 (K+ uptake permease 7): enables, IDA PMID:26638082
- AT3G14460 (LRR and NB-ARC domains-containing disease resistance protein): enables, IDA PMID:30530199

GO term: adenylate cyclase activity
Catalysis of the reaction: ATP = 3',5'-cyclic AMP + diphosphate.
Identifier: GO:0004016
Synonyms: adenylyl cyclase activity
Parent terms: is a cyclase activity; is a phosphorus-oxygen lyase activity
